Organism: Rattus norvegicus
Source: Gene Ontology annotations
Aspect: biological process
Evidence codes: IBA biological aspect of ancestor; IDA direct assay; IEA electronic annotation; IMP mutant phenotype; ISO sequence orthology; ISS sequence or structural similarity

Genes annotated directly (15):
- Cd28 (Cd28 molecule): involved in, ISS; ISO
- Cd40lg (CD40 ligand): involved in, IDA PMID:18262271; ISO
- Prkcz (protein kinase C, zeta): involved in, ISS; ISO
- Tslp (thymic stromal lymphopoietin): involved in, IBA; ISO
- Tlr2 (toll-like receptor 2): involved in, IDA PMID:22653369
- F2rl1 (F2R like trypsin receptor 1): involved in, ISS; IEA; ISO
- Tlr4 (toll-like receptor 4): acts upstream of or within, ISO | involved in, ISO
- Gdnf (glial cell derived neurotrophic factor): involved in, IMP PMID:32428552
- Mir145 (microRNA 145): acts upstream of, ISO
- Il4 (interleukin 4): involved in, IDA PMID:17125592; ISO
- Nod2 (nucleotide-binding oligomerization domain containing 2): acts upstream of, ISO
- Tigit (T cell immunoreceptor with Ig and ITIM domains): involved in, IBA; IEA; ISO
- Rad21 (RAD21 cohesin complex component): involved in, IMP PMID:36538854
- Ptger2 (prostaglandin E receptor 2): involved in, IDA PMID:15560120
- Ptger4 (prostaglandin E receptor 4): involved in, IDA PMID:15560120

Genes annotated directly: involved in, IEA; ISO (12):
Isg15, Tnfsf4, Pibf1, Irf4, Rbm47, Il12b, Inava, Il13, Stat3, Tlr9, Pycard, Il23a

Genes annotated directly: acts upstream of or within, ISO (8):
Bcl3, Cd83, Fcer1g, Hgf, Il20rb, Il21, Sash3, Tusc2

Genes annotated directly: involved in, ISO (12):
- Hmgb1 (high mobility group box 1)
- Cd274 (CD274 molecule)
- Plcg2 (phospholipase C, gamma 2)
- Cd46 (CD46 molecule)
- Clec7a (C-type lectin domain containing 7A)
- Syk (spleen associated tyrosine kinase)
- Lilra5 (leukocyte immunoglobulin like receptor A5)
- Il6 (interleukin 6)
- Hspd1 (heat shock protein family D (Hsp60) member 1)
- Xcl1 (X-C motif chemokine ligand 1)
- Trem2 (triggering receptor expressed on myeloid cells 2)
- Lgals5 (galectin 5)

Shown not to apply (1):
- Tnfsf18 (TNF superfamily member 18): involved in, ISO

GO term: positive regulation of interleukin-10 production
Any process that activates or increases the frequency, rate, or extent of interleukin-10 production.
Identifier: GO:0032733
Synonyms: positive regulation of IL-10 production; up regulation of interleukin-10 production; up-regulation of interleukin-10 production; upregulation of interleukin-10 production
Parent terms: is a positive regulation of cytokine production; is a regulation of interleukin-10 production
Regulates: positively regulates interleukin-10 production
